normal stress granule assembly during cellular response to heat
Schizosaccharomyces pombe, PomBase single-locus phenotype annotations

A cellular process phenotype observed in the vegetative growth phase of the life cycle in which stress granule assembly is normal (i.e. indistinguishable from wild type) during a cellular response to heat.

Identifier: FYPO:0007323
Synonyms: normal cytoplasmic stress granule assembly during cellular response to heat; normal stress granule assembly during cellular response to heat during vegetative growth; normal stress granule assembly during cellular response to heat stress; normal stress granule formation during cellular response to heat
Parent terms: is a normal stress granule assembly during vegetative growth

Genes whose perturbation gives this phenotype (6):
- mkt1 (post-transcriptional RNA stability regulator Mkt1): mkt1delta (deletion, microscopy) PMID:40063661
- puf1 (RNA-binding protein): puf1delta (deletion, microscopy) PMID:32071154
- puf2 (pumilio family RNA-binding protein Puf2): puf2delta (deletion, microscopy) PMID:32071154
- puf3 (pumilio family RNA-binding protein Puf3): puf3delta (deletion, microscopy) PMID:32071154
- puf4 (RNA-binding protein): puf4delta (deletion, microscopy) PMID:32071154
- ubp3 (ubiquitin hydrolase Ubp3): ubp3delta (deletion, microscopy) PMID:40063661
